Organism: Rattus norvegicus
Source: TISSUES (Jensen lab), knowledge channel; confidence from 1 to 5
Aspect: BrendaTissueOBO

Genes annotated directly (1):
- Steap3 (STEAP3 metalloreductase): confidence 4, UniProtKB-RC

Term: prostate cancer cell line
Identifier: BTO:0001033
Parent terms: is a prostate gland cell line
